Organism: Homo sapiens
Source: miEAA, miRPathDB GO Cellular component mature

microRNAs (20):
- hsa-miR-145-5p
- hsa-miR-146a-5p
- hsa-miR-154-5p
- hsa-miR-155-5p
- hsa-miR-16-5p
- hsa-miR-186-5p
- hsa-miR-18a-5p
- hsa-miR-199a-5p
- hsa-miR-200a-3p
- hsa-miR-203a-3p
- hsa-miR-205-5p
- hsa-miR-2052
- hsa-miR-23a-3p
- hsa-miR-26a-5p
- hsa-miR-27a-3p
- hsa-miR-323a-3p
- hsa-miR-34a-3p
- hsa-miR-6072
- hsa-miR-675-3p
- hsa-miR-6891-3p

microRNA set: SMAD protein complex
